GO term: Cbp3p-Cbp6 complex
Species: Mus musculus
Database: Gene Ontology annotations
Description: A protein complex located at the mitochondrial ribosome tunnel exit that is involved in efficient translation and protein complex assembly.
Identifier: GO:0061671
Parent terms: is a mitochondrial protein-containing complex
Aspect: cellular component
Evidence codes: IDA direct assay

Genes annotated directly (2):
- Uqcc1 (ubiquinol-cytochrome c reductase complex assembly factor 1): part of, IDA PMID:35977508
- Uqcc2 (ubiquinol-cytochrome c reductase complex assembly factor 2): part of, IDA PMID:35977508
